sphingosine N-acyltransferase activity
Candida dubliniensis CD36, Gene Ontology annotations

Catalysis of the reaction: acyl-CoA + sphingosine = CoA + N-acylsphingosine.

Identifier: GO:0050291
Synonyms: ceramide synthase activity; dihydroceramide synthase activity
Parent terms: is a acyltransferase activity, transferring groups other than amino-acyl groups
Aspect: molecular function
Evidence codes: IEA electronic annotation

Genes annotated directly (1):
- LAC1 (Lac1p): enables, IEA
